# ZNF616 (zinc finger protein 616)

Organism: Homo sapiens
Source: ChEA3 tissue library, hematopoietic
Content: genes co-expressed with the factor in samples of this tissue

Co-expressed genes (300):
RP11-443B9.1, LA16C-306E5.2, HFM1, MKRN5P, ZNF239, CAPSL, ZNF177, CTB-55P19.1, RP5-1173I20.1, C5orf67, PIERCE2, PPIEL, IGHV3-41, EIF4A2P3, EFCAB7, RP11-9J18.1, OR51A5P, RP11-391J13.1, RP11-814E24.3, PA2G4P3, SH3BP4, RP11-613F22.7, COL24A1, IGHV3OR16-11, SCB-64M4.1,
MTND2P32, HAUS1P2, SIRT3, ZSCAN23, NIFKP6, BMP8A, RP5-864K19.6, PSEN1, ZSCAN32, RP11-72I2.1, MTND1P6, DLG1, CINP, RP11-166B14.1, TBCK, IQCB1, SLC25A33, BOD1, FER, LSM3P3, HGH1, VDAC1P2, RP11-347H15.2, TMCC1, ARGFXP1,
LMBR1, GS1-124K5.7, HNRNPA1P11, TCF24, RP11-61N20.3, CCDC32, NKTR, MSL3, RPL13AP23, CCDC152, CTD-2206G10.2, HNRNPA1P38, RP11-667M19.1, RP11-407P15.1, NUP88, NAP1L4P1, RAB14, UBE2L4, FAM238B, MPZL1, NELL1, RPL21P112, RUFY2, HENMT1, BLNK,
ETS1, AL360294.1, RPL36AP6, HYCC1, UTP14C, VRK2, SS18L1, SHPRH, CLIC6, RP11-407N8.4, GGT6, RP11-87N3.6, TRAV37, CABCOCO1, RPL23AP61, AC013264.1, RP11-220I1.4, RP11-104C4.6, RP11-267M23.7, DAPL1, BFAR, ORC5, RP11-264F23.1, SLC10A1, ZNF100,
KB-226F1.4, EIF4EP2, KPNA3, CDRT4, RPL24P7, NIT2, CTD-2353N24.1, LIX1L, MCTS2, ADH5, FANK1, ZBTB2, RP11-849F2.10, INIP, RP11-415K20.1, TMEM170A, RPL10AP5, KIFBP, URGCP, CD38, RP11-345K20.2, FGD6, RP11-393I2.2, PSMA2P3, RPL22P11,
RP11-512M8.5, PPIAP31, PA2G4P1, PRSS29P, TMEM8B, AC008280.1, OR2L8, GHR, BCAS4, NDUFAF7, ZCCHC7, AHNAK2, CTD-3066C23.1, B3GNT2, CTD-2347I17.1, RP13-444K19.1, KARS1P3, RP11-356M20.1, FSD2, PDCD10, RP5-1059H15.1, LRATD2, PARP4P1, FAM3C, VPS36,
OGT, DNAL1, ARSG, MALRD1, ATF1, AC159540.14, AL137860.1, HSPA8P1, VSIG1, RP11-558O12.1, TMEM41A, KCTD2, PMVK, KIRREL3, RALGAPB, OR4C2P, IFT81, PLGRKT, PAX3, ZBTB14, METTL16, RP3-449O17.1, SPATA6L, CCDC62, TFAMP1,
MYLK, GTF2H5, ZNF140, CYP4V2, RNASE13, RP11-114G11.3, TMCO5B, ZNF620, BICDL2, SPIN2A, METTL6, POPDC1, ITIH5, RPL7AP8, SACK1E, RFTN2, ALG11, NACA4P, ZNF765, ZFP91-CNTF, EIF1P7, GOLGA2P2Y, NGEF, MGAT4C, SLC14A2,
ASZ1, POLR3D, PRCD, AC007365.4, PLA2G10, AC068724.1, CORIN, RAD54L2, RPP14, BBS2, CA5A, ADH4, PPIAP21, TTC5, LDHAL6CP, ELF5, FITM2, SUGT1, RAMP3, LONRF2, AGMO, RP11-324J13.1, BNIP3P7, RP11-449J3.3, RP11-47I22.4,
AC025750.5, KCNJ11, ARHGEF38, RP11-417B4.3, PHF14, CD3E, AC068044.1, RP5-1028K7.3, EIF2S2P5, CACNB3, HNRNPA1P3, MUC21, CEACAM19, SLC4A8, LAIR1, RAB36, PODN, B3GAT1, RP11-490K7.1, RP11-254A17.1, UBE3B, AKR7L, USHBP1, AC005176.2, AC016577.1,
AL022067.1, KIAA1210, NPFFR1, MRPL45, KLC3, FABP5P1, MR1, NARS2, RBM20, TM4SF20, RTL10, TLL2, GIP, RP4-796I17.5, SNX6, TCF23, FBXO27, MTCO3P21, RP11-481H12.1, TRNAU1AP, RPLP0P2, PDZD7, RPS15AP38, RNF13, ABCB5,
NANP, SKINT1L, C1orf141, RP11-599B13.6, VN1R2, LHFPL5, UFM1, RP11-730G20.2, KCNE4, OR4A14P, ADCY1, SP110, VPS53, ELOCP15, ELOCP8, TIA1, TINCR, GALR1, FBXO46, AC019050.1, MRPS17P1, GDPD3, OFD1P9Y, GRTP1, RP11-468N14.3
